combined oxidative phosphorylation deficiency 41
Xenopus laevis, Alliance of Genome Resources disease annotations

A combined oxidative phosphorylation deficiency that has material basis in homozygous or compound heterozygous mutation in the GATB gene on chromosome 4q31.3.

Identifier: DOID:0112119
Synonyms: COXPD41; GATB-RELATED CONDITION
Parent terms: is a autosomal recessive disease; is a combined oxidative phosphorylation deficiency
Evidence codes: IEA electronic annotation

Associated genes (1):
- gatb.L (glutamyl-tRNA(Gln) amidotransferase, subunit B L homeolog): implicated via orthology, IEA based on GATB (Hsa)
